# oxoadipate dehydrogenase complex

Organism: Homo sapiens
Source: Gene Ontology annotations
Aspect: cellular component
Evidence codes: IDA direct assay

A multi-enzyme complex that catalyzes the oxidative decarboxylation of 2-oxoadipate to glutaryl-CoA, thereby acting in the final step of lysine and tryptophan catabolism in mitochondria. The complex comprises multiple copies of three enzymes referred to as E1, E2 and E3: 2-oxoadipate dehydrogenase (E1), dihydrolipoamide S-glutaryltransferase (E2) and dihydrolipoamide dehydrogenase (E3).

Genes annotated directly (3):
- DHTKD1 (dehydrogenase E1 and transketolase domain containing 1): part of, IDA PMID:29191460
- DLST (dihydrolipoamide S-succinyltransferase): part of, IDA PMID:29191460
- DLD (dihydrolipoamide dehydrogenase): part of, IDA PMID:29191460

Identifier: GO:0160167
Synonyms: OADHC
Parent terms: is a alpha-ketoacid dehydrogenase complex; is a transferase complex
